Organism: Mus musculus
Source: MSigDB 2026.2.Mm, Mammalian Phenotype Ontology

Members (9):
- Adam17 (a disintegrin and metallopeptidase domain 17)
- Cd44 (CD44 antigen)
- Dtx1 (deltex 1, E3 ubiquitin ligase)
- Il1r1 (interleukin 1 receptor, type I)
- Klra8 (killer cell lectin-like receptor, subfamily A, member 8)
- Misp (mitotic spindle positioning)
- Msmp (microseminoprotein, prostate associated)
- Spon1 (spondin 1, (f-spondin) extracellular matrix protein)
- Tmem219 (transmembrane protein 219)

Gene list: MP_DECREASED_TRANSFORMING_GROWTH_FACTOR_BETA_LEVEL
reduced concentration of a paracrine growth factor that has a potential role in embryonic development, cellular differentiation, hormone secretion, and immune function
Exact source: MP:0008838
